Phenotype: Aplasia/Hypoplasia of the ribs
Species: Homo sapiens
Database: Human Phenotype Ontology gene annotations
Identifier: HP:0006712
Synonyms: Absent/small ribs; Absent/underdeveloped ribs; Hypoplastic or missing ribs
Parent terms: is a Abnormal rib morphology; is a Aplasia/Hypoplasia involving bones of the thorax
Child terms with annotated genes: Short ribs (72); Missing ribs (71)

Genes with this phenotype in their diseases (3):
- ERMARD (ER membrane associated RNA degradation): 6q terminal deletion syndrome (ORPHA:75857, occasional)
- KMT2A (lysine methyltransferase 2A): Wiedemann-Steiner syndrome (ORPHA:319182, occasional)
- PUF60 (poly(U) binding splicing factor 60): Intellectual disability-cardiac anomalies-short stature-joint laxity syndrome (ORPHA:508498, occasional)

Further genes annotated to more specific terms (136):
MEG3, CSPP1, COL2A1, ORC1, MMP23B, SOX9, RPS19, KCNAB2, PAICS, TBCK, ALPL, IFT172, DYNC2I1, WNT3, C2CD3, CHST3, PDPN, KYNU, BMP2, RNU4ATAC, SLC26A2, IFT81, DNMT3A, TRPV4, RUNX2,
RTL1, TAPT1, WASHC5, PTH1R, CUL7, SCUBE3, FBN1, IHH, CEP120, KIAA0586, HSPG2, TRPV6, GPC3, ALG12, SPEN, SOX2, CHD6, WNK3, DYNLT2B, ATR, NUP88, NALCN, PTCH1, DPYSL5, DHCR24,
B3GAT3, DMRT2, TRIP11, COL11A1, VPS35L, CASZ1, DYNC2LI1, NKX3-2, PORCN, VAC14, SLC35D1, DLK1, TBX4, CPLANE1, NSDHL, IFT43, ROR2, WDR35, FUZ, COL11A2, FLI1, FLNA, LUZP1, RERE, PAM16,
TBC1D24, BMPER, PRDM16, UBA1, SNRPB, NEK1, MYF5, FGFR3, PRIM1, LMX1B, ORC6, B3GALT6, DDRGK1, SCARF2, CCDC22, IFT80, DYNC2I2, DYNC2H1, EZH2, CEP152, FIG4, GNPTAB, SETBP1, INTU, EVC,
INPPL1, VANGL1, TOR1A, RRAS2, ALDH1A2, DDR2, HDAC6, HES7, SIX6, LBR, IFT122, SRCAP, B4GAT1, GABRD, RSPO2, EVC2, LAMA5, IFT140, UBE4B, CPAP, NFASC, SF3B4, SMO, PLCB3, GPX4,
SKI, DONSON, FGF4, TBX6, TBX5, FLNB, RNU12, ATP6V1B2, PTPN11, HNRNPR, PRKCZ
